Organism: Mus musculus
Source: Alliance of Genome Resources curated wild-type expression
Aspect: anatomical structure

Genes expressed here (6):
- Epha5 (Eph receptor A5): (TS28, knock-in reporter) PMID:19326470; (TS27, knock-in reporter) PMID:19326470
- Rxfp3 (relaxin family peptide receptor 3): (TS28, RNA in situ) PMID:15351514
- Gpr26 (G protein-coupled receptor 26): (TS28, RNA in situ) PMID:17363172
- Slc17a5 (solute carrier family 17 (anion/sugar transporter), member 5): (TS28, immunohistochemistry) PMID:16023578
- Ahi1 (Abelson helper integration site 1): (TS28, immunohistochemistry) PMID:18785627
- Tafa1 (TAFA chemokine like family member 1): (TS28, knock-in reporter) PMID:32123192

Structure: amygdalopiriform transition area
Identifier: EMAPA:35125
Parent terms: part of amygdala
